microRNA set: MIR868
Species: Arabidopsis thaliana
Database: miEAA, miRBase Family precursor

microRNAs (1):
- ath-MIR868
